# GTPase regulator activity (GO:0030695)

Organism: Homo sapiens
Source: miEAA, GO Annotations indirect mature

microRNAs (230):
hsa-let-7a-5p, hsa-let-7b-5p, hsa-let-7c-5p, hsa-let-7d-5p, hsa-let-7e-5p, hsa-let-7f-5p, hsa-let-7g-5p, hsa-let-7i-5p, hsa-miR-101-3p, hsa-miR-106a-5p, hsa-miR-106b-5p, hsa-miR-1178-3p, hsa-miR-1193, hsa-miR-1226-3p, hsa-miR-1229-3p, hsa-miR-1237-3p, hsa-miR-1245a, hsa-miR-1248, hsa-miR-1250-3p, hsa-miR-1251-5p, hsa-miR-1252-3p, hsa-miR-1256, hsa-miR-1262, hsa-miR-1277-5p, hsa-miR-128-3p,
hsa-miR-1286, hsa-miR-1287-3p, hsa-miR-1290, hsa-miR-1293, hsa-miR-130a-3p, hsa-miR-130b-3p, hsa-miR-138-5p, hsa-miR-140-5p, hsa-miR-141-3p, hsa-miR-141-5p, hsa-miR-142-3p, hsa-miR-143-5p, hsa-miR-1468-3p, hsa-miR-148a-3p, hsa-miR-148b-3p, hsa-miR-149-5p, hsa-miR-152-3p, hsa-miR-153-5p, hsa-miR-16-2-3p, hsa-miR-16-5p, hsa-miR-17-5p, hsa-miR-183-5p, hsa-miR-186-5p, hsa-miR-190a-3p, hsa-miR-1915-3p,
hsa-miR-192-5p, hsa-miR-195-3p, hsa-miR-19a-3p, hsa-miR-19b-3p, hsa-miR-200a-3p, hsa-miR-200b-3p, hsa-miR-200c-3p, hsa-miR-202-3p, hsa-miR-203a-3p, hsa-miR-203b-5p, hsa-miR-204-5p, hsa-miR-205-5p, hsa-miR-20a-5p, hsa-miR-20b-5p, hsa-miR-21-5p, hsa-miR-215-5p, hsa-miR-216a-3p, hsa-miR-223-3p, hsa-miR-2355-5p, hsa-miR-2392, hsa-miR-25-3p, hsa-miR-2681-5p, hsa-miR-27a-3p, hsa-miR-27b-3p, hsa-miR-301a-3p,
hsa-miR-301b-3p, hsa-miR-302b-5p, hsa-miR-302c-5p, hsa-miR-302d-5p, hsa-miR-302f, hsa-miR-30a-3p, hsa-miR-30d-3p, hsa-miR-30e-3p, hsa-miR-3125, hsa-miR-3128, hsa-miR-3165, hsa-miR-3169, hsa-miR-32-5p, hsa-miR-323a-3p, hsa-miR-323a-5p, hsa-miR-329-3p, hsa-miR-329-5p, hsa-miR-331-5p, hsa-miR-335-5p, hsa-miR-33a-3p, hsa-miR-340-5p, hsa-miR-3529-5p, hsa-miR-3606-3p, hsa-miR-362-3p, hsa-miR-363-3p,
hsa-miR-363-5p, hsa-miR-3646, hsa-miR-3665, hsa-miR-3666, hsa-miR-367-3p, hsa-miR-3681-3p, hsa-miR-3689d, hsa-miR-369-3p, hsa-miR-374a-5p, hsa-miR-375-3p, hsa-miR-379-5p, hsa-miR-3916, hsa-miR-3943, hsa-miR-3944-5p, hsa-miR-411-5p, hsa-miR-4259, hsa-miR-4278, hsa-miR-4286, hsa-miR-429, hsa-miR-4291, hsa-miR-4295, hsa-miR-4323, hsa-miR-4450, hsa-miR-4451, hsa-miR-4458,
hsa-miR-4460, hsa-miR-4483, hsa-miR-449c-3p, hsa-miR-4500, hsa-miR-4509, hsa-miR-4528, hsa-miR-4536-5p, hsa-miR-454-3p, hsa-miR-455-5p, hsa-miR-4650-3p, hsa-miR-4678, hsa-miR-4697-3p, hsa-miR-4701-3p, hsa-miR-4720-5p, hsa-miR-4722-5p, hsa-miR-4726-3p, hsa-miR-4735-5p, hsa-miR-4740-5p, hsa-miR-4744, hsa-miR-4775, hsa-miR-4799-3p, hsa-miR-495-3p, hsa-miR-5000-5p, hsa-miR-5011-5p, hsa-miR-513a-3p,
hsa-miR-513c-3p, hsa-miR-519a-3p, hsa-miR-519b-3p, hsa-miR-519c-3p, hsa-miR-519d-3p, hsa-miR-520g-3p, hsa-miR-520h, hsa-miR-526b-3p, hsa-miR-545-3p, hsa-miR-548ag, hsa-miR-548ai, hsa-miR-548aj-5p, hsa-miR-548at-5p, hsa-miR-548aw, hsa-miR-548ba, hsa-miR-548c-3p, hsa-miR-548e-5p, hsa-miR-548f-5p, hsa-miR-548g-5p, hsa-miR-548m, hsa-miR-548p, hsa-miR-548x-5p, hsa-miR-552-5p, hsa-miR-5588-5p, hsa-miR-561-3p,
hsa-miR-5681b, hsa-miR-5683, hsa-miR-5684, hsa-miR-5688, hsa-miR-5696, hsa-miR-570-5p, hsa-miR-579-3p, hsa-miR-582-5p, hsa-miR-586, hsa-miR-590-3p, hsa-miR-603, hsa-miR-615-3p, hsa-miR-622, hsa-miR-6511a-3p, hsa-miR-6511b-3p, hsa-miR-657, hsa-miR-664b-3p, hsa-miR-665, hsa-miR-6718-5p, hsa-miR-6731-3p, hsa-miR-6736-5p, hsa-miR-6741-5p, hsa-miR-6745, hsa-miR-6756-5p, hsa-miR-6764-5p,
hsa-miR-6766-5p, hsa-miR-6769a-3p, hsa-miR-6777-3p, hsa-miR-6783-5p, hsa-miR-6784-3p, hsa-miR-6789-5p, hsa-miR-6824-5p, hsa-miR-6840-3p, hsa-miR-6851-5p, hsa-miR-6853-3p, hsa-miR-6859-5p, hsa-miR-6862-3p, hsa-miR-6868-3p, hsa-miR-6868-5p, hsa-miR-6880-5p, hsa-miR-7-1-3p, hsa-miR-7-2-3p, hsa-miR-7-5p, hsa-miR-7704, hsa-miR-7847-3p, hsa-miR-8071, hsa-miR-8086, hsa-miR-873-5p, hsa-miR-876-3p, hsa-miR-877-5p,
hsa-miR-9-5p, hsa-miR-92a-3p, hsa-miR-92b-3p, hsa-miR-93-5p, hsa-miR-98-5p
